INCADRONIC ACID
Homo sapiens, Probes & Drugs

Targets (5):
- PPASE1: biochemical pActivity 4.35
- CASP3 (caspase 3): activator
- CASP7 (caspase 7): activator
- FDPS (farnesyl diphosphate synthase): inhibitor; biochemical pActivity 7.52
- CASP4 (caspase 4): activator
